Organism: Homo sapiens
Source: Enrichr library Virus-Host PPI P-HIPSTer 2020
Set type: human proteins that interact, or are predicted to interact, with a virus or viral protein
Resource: http://phipster.org/

Genes (18):
APP, BAG3, BRCA1, COQ7, CTNNB1, EP300, ESR1, GRB2, HSPA5, HSPA8, SPTAN1, STAT1, TP53, YWHAB, YWHAE, YWHAG, YWHAQ, YWHAZ

Gene set: Powassan virus RNA-dependent RNA polymerase
